# DNA topoisomerase activity

Organism: Drosophila melanogaster
Source: Gene Ontology annotations
Aspect: molecular function
Evidence codes: IDA direct assay; IEA electronic annotation

Catalysis of the transient cleavage and passage of individual DNA strands or double helices through one another, resulting a topological transformation in double-stranded DNA.

Genes annotated directly (3):
- Top3beta (Topoisomerase 3beta): enables, IEA
- Top1 (Topoisomerase 1): enables, IDA PMID:9632819
- Top3alpha (Topoisomerase 3alpha): enables, IDA PMID:15537633; IEA

Further genes annotated to more specific terms (2):
mei-W68 Top2

Identifier: GO:0003916
Parent terms: is a nucleic acid conformation isomerase activity; is a catalytic activity, acting on DNA
Child terms with annotated genes: DNA topoisomerase type I (single strand cut, ATP-independent) activity (3); DNA topoisomerase type II (double strand cut, ATP-hydrolyzing) activity (2)
